negative regulation of mRNA catabolic process
Homo sapiens, Gene Ontology annotations

Any process that stops, prevents or reduces the frequency, rate or extent of mRNA catabolic process.

Identifier: GO:1902373
Synonyms: down regulation of mRNA breakdown; down regulation of mRNA catabolic process; down regulation of mRNA catabolism; down regulation of mRNA degradation; down-regulation of mRNA breakdown; down-regulation of mRNA catabolic process
Parent terms: is a positive regulation of gene expression; is a regulation of mRNA catabolic process; is a negative regulation of RNA catabolic process; is a negative regulation of mRNA metabolic process
Regulates: negatively regulates mRNA catabolic process
Child terms with annotated genes: mRNA stabilization (76); negative regulation of deadenylation-dependent decapping of nuclear-transcribed mRNA (1); negative regulation of nuclear-transcribed mRNA catabolic process, deadenylation-dependent decay (12); negative regulation of mitochondrial mRNA catabolic process (2); negative regulation of nuclear-transcribed mRNA catabolic process, nonsense-mediated decay (10)
Aspect: biological process
Evidence codes: IEA electronic annotation; IMP mutant phenotype

Genes annotated directly (5):
- PKP3 (plakophilin 3): involved in, IMP (has input PKP2) PMID:25225333
- RBM46 (RNA binding motif protein 46): involved in, IEA
- A1CF (APOBEC1 complementation factor): involved in, IEA
- FXR1 (FMR1 autosomal homolog 1): involved in, IMP (has input PKP2) PMID:25225333
- PKP1 (plakophilin 1): involved in, IMP (has input DSP) PMID:25225333

Further genes annotated to more specific terms (88):
HNRNPC, ZFP36, METTL14, PNN, RBM24, DAZ2, TRAF3IP2, ELAVL4, FUS, YBX1, UPF1, IGF2BP2, NBAS, TRAF2, IREB2, RBM38, ZAR1, SLIRP, IGF2BP3, BOLL, TENT4B, DHX9, TRAF5, BCLAF1, THRAP3,
NRDE2, HNRNPAB, MAPKAPK2, UPF3A, PABPC1, DAZ1, TARDBP, FBLL1, NOCT, DND1, VIP, DHX34, QKI, CRYZ, PAIP1, CIRBP, ANGEL2, TENT4A, IGF2BP1, HNRNPD, MYD88, HNRNPA0, SYNCRIP, MEIOC, GDNF,
LARP1, TIRAP, ADARB2, LARP1B, AXIN2, SNIP1, IKBKE, EIF4ENIF1, RBM47, PRRC2B, SRSF1, MAPK14, DAZL, SLC11A1, ZC3H14, APOBEC1, DAZ4, THORLNC, CSDE1, TENT5C, FAM76B, TENT5D, SNW1, TENT5A, TENT5B,
L1TD1, PRRC2A, DAZ3, NICOL1, SEPTIN14P20, TAF15, TOB1, UPF2, YBX3, ELAVL1, HNRNPU, E2F1, LRPPRC
